Organism: Homo sapiens
Source: miEAA, GO Annotations indirect mature

microRNAs (19):
- hsa-miR-106b-5p
- hsa-miR-128-3p
- hsa-miR-148a-5p
- hsa-miR-17-5p
- hsa-miR-19a-3p
- hsa-miR-20a-5p
- hsa-miR-20b-5p
- hsa-miR-26a-5p
- hsa-miR-26b-5p
- hsa-miR-27a-3p
- hsa-miR-27b-3p
- hsa-miR-302a-3p
- hsa-miR-33a-3p
- hsa-miR-33a-5p
- hsa-miR-33b-3p
- hsa-miR-33b-5p
- hsa-miR-519d-3p
- hsa-miR-613
- hsa-miR-93-5p

microRNA set: sphingolipid floppase activity (GO:0046623)
